ELK3 (ETS transcription factor ELK3)
Homo sapiens, ChEA3, GTEx co-expression library

Content: the 300 genes whose expression follows the factor's most closely across GTEx samples

Co-expressed genes (300):
NRP1, TGFBR2, VEGFC, RBMS1, GNG11, CAV1, TPM4, ANXA5, MFAP3, MYOF, SNTB2, TSPAN4, SLFN11, ADGRL4, LEPROT, PXDN, PALM2AKAP2, PLXND1, MMRN2, PML, ITPRIPL2, EXT2, EHD2, FSTL1, CCDC80,
CAV2, MPZL1, LAMC1, PRRX1, SP3, SRPX, SRPX2, ARHGAP29, SHC1, FKBP9, ANXA2, SWAP70, ASAP1, ADAMTS2, PDGFRB, CTTNBP2NL, IL1R1, MYCT1, ECSCR, SLC25A24, EPS8, ADAMTS12, TRAM2, GPX8, DIPK2B,
LIMA1, PTPN12, CALHM2, FBN1, RAP1B, RAB13, MAML2, CXCL12, ETS1, HEG1, ADCY4, OSMR, NCK1, ACBD3, TMEM255B, PCOLCE, POGLUT3, MDFIC, DAB2, MMP14, CHST14, RCN1, DLC1, CYYR1, FZD6,
CD109, PDCL, PLSCR3, PCDH18, IKBIP, CLEC14A, FGD5, ARHGEF15, KIRREL1, RECQL, IL6ST, HYCC1, ADGRA2, RCN3, STING1, LRRC8C, HTR7P1, LAMA4, ADAM9, CDC27, LINC01117, PRCP, GABPA, FAM241A, TSSC2,
SEC11A, IFI16, ADAMTS5, LOXL2, EHD4, POGLUT2, RBMS2, PEAR1, NUDCD1, LINC02202, SAR1A, CRK, AMOTL2, COL5A2, CD34, TIE1, STEAP1, TUBB6, CSF1, SELENON, EBF1, EMCN, CD93, KCTD12, LGALS1,
TAF1B, DSE, AXL, MXRA8, AGAP2-AS1, EVA1B, GNG12, COL6A2, BTN2A3P, ROBO4, CAVIN1, SNX9, EBF3, PTPRM, ZER1, GGT5, COLGALT1, KLF7, DPYD, FGF7, ULBP3, SLFN12, TRIOBP, TMX3, DCBLD1,
LOX, NT5E, CDH5, TMEM35B, HID1-AS1, TMEM50A, PDCD1LG2, CALU, COL6A3, LHFPL6, VGLL3, MCMBP, AIDA, HTR1F, FNDC3B, NID2, YES1, SVEP1, ASPH, SASH1, TWIST1, APOL3, TNPO1, ABI3BP, LINC02104,
SLFN5, CD248, FKBP10, PRKAA1, ITGB1, CRIM1, STEAP4, WBP2, HDAC7, ANGPTL2, CLMP, SPRY1, HIF1A, TMOD3, C1QTNF5, FCHO2, TAF2, RFX8, HOXB-AS1, SLC66A1LP, MEOX1, BNIP2, LINC01140, SLIT3, TWIST2,
MYO1B, TLR3, CAPN2, SPRED2, OR7E12P, IQGAP1, MTAP, SH2B3, CSNK1G3, NAV1, FBLN2, CYGB, SIRT3, TM4SF1, SLC25A43, MIR4435-2HG, SEPTIN11, RIN2, CYBRD1, LINC01426, DTWD1, PICK1, PROCR, ERG, PRXL2C,
VWF, OLFML3, S100A6, S100A10, PPIL4, LCMT1, AVPR2, TMX1, PKN2, FRMD6, PLOD2, ACOT8, CD59, LAMC1-AS1, CTSC, RASSF9, HEXB, MAPRE3, CD276, PPIC, RBM7, NID1, ATP6V0A1, LMNA, ACVR1,
EFEMP2, WASHC4, EVI5L, HSPA12B, ESAM, KDELR3, PDPK1, MRC2, SPATA2, SPHK1, SYDE1, GSK3A, SEPTIN10, HFE, RASAL2, RABL6, CYTH3, EEA1, MANEAL, LINC00840, SLC25A32, GARRE1, SELP, FAM114A1, ARHGAP31,
UTRN, DNAJB2, GNB4, C2CD2L, OLFML1, HAGH, FCF1, ZNF792, TUSC2, KDR, ABL2, ARL13B, COL1A2, FAP, ABHD8, SELENOF, LRRC32, PIEZO1, TMEM109, SMARCE1, PICALM, SPTLC1, LINC00517, PLOD1, TEK
